Organism: Homo sapiens
Source: ChEA3 tissue library, fibroblast
Content: genes co-expressed with the factor in samples of this tissue

Co-expressed genes (300):
SCAF1 MLLT1 CIC FBRS NCOR2 SORBS3 ATN1 GRINA MGRN1 SLC2A4RG ZDHHC8 SYDE1 WIZ ERF NLGN2 BTBD2 BCL9L TNRC18 ZNF358 AP2A1 TSC22D4 RAI1 GNB2 CIZ1 PPDPF
PRR12 SKI MAP7D1 MINK1 CEP170B USF2 PRKACA INF2 UBALD1 PPP1R12C KLF16 ARHGDIA PIP5K1C TTYH3 REXO1 PLXNB2 RAB11FIP3 PPP1R9B ARHGAP23 TMEM240 TFE3 RIN3 ABCA2 ANAPC2 CTDNEP1
SRC PTMS PPP6R1 LMF2 PNPLA6 ZMIZ2 NUCB1 CDC42EP1 SELENON ZYX MGAT4B WDTC1 TMEM259 BCAR1 TLE5 SBNO2 PLEKHM2 PRKCSH DAPK3 RAPGEF1 UBXN6 MARK4 PACS1 MAPKAPK2 TGFB1
CLSTN1 EPN1 INTS1 LZTS2 FURIN ABL1 AKT1S1 DAB2IP HNRNPUL2-BSCL2 CSNK1G2 EMILIN1 BAHCC1 PLXND1 TRAF7 CUEDC1 CARM1 GNA11 EML3 CNOT12 MYO1C TBKBP1 RARA SDF4 MED25 SYMPK
ZNF598 NELFB GNAI2 MTA1 SLC38A10 CLIP2 ATXN2L RAVER1 AP2A2 GSK3A PPP1R18 CLPTM1 ZC3H7B SF3A2 SCRIB CTDSP1 TMEM184B MYO9B TMEM250 SLC4A2 MAP2K2 MRC2 PCNX3 PIEZO1 LRFN4
RIPOR1 FSCN1 CAPN15 KMT2B EHD2 IQSEC1 CD248 EVI5L GIPC1 SCAMP4 DNAJB2 FKBP10 SLC9A1 HDAC7 CD81 GLIS2 MTSS2 LTBP3 CDC42BPB ZFAND3 RABL6 TRIM8 TESK1 PCDHGC3 COL6A2
TNK2 EHBP1L1 ZNF777 LASP1 DLG4 GRK2 RAB5C ADGRA2 DLGAP4 FAM20C SCARF2 DGKZ ZBTB7B MAN2B1 SCYL1 DVL3 HOMER3 ZNF628 PKN1 UPF1 TNFSF12 GPC1 NFIX BAG6 PIK3R2
MEGF8 VASN ARHGEF1 RPTOR ANKRD52 LRP10 MEF2D TBC1D9B CTIF CRTC2 COL1A1 RPS6KA4 FLNA LAMP1 INPPL1 FZR1 SEC16A ULK1 ABR POFUT2 PTPN23 CNOT3 NIBAN2 PRRC2A NUMBL
RAB11FIP5 RING1 CTSZ PLBD2 MAST2 ACTN4 RAB11B OSBPL5 TBC1D10B SAMD4B CAMTA2 MGAT1 PLXNA1 MBOAT7 LOXL1 ATXN7L3 STRN4 PLEC SSBP4 MYPOP RFNG NACC1 CHPF2 RAB35 SYVN1
RRBP1 TBC1D17 DMPK PPARD COL6A1 DVL1 IGFBP4 TIMP2 KDELR1 G6PD FKBP8 NDST1 KIRREL1 CASKIN2 RXRA AGRN DLST GJD3 MIB2 LRP5 NSMF MED15 ABCD1 AKT1 U2AF2
PCGF2 ZNF512B REPIN1 RAB1B LRP1 CENPB EHD1 PGAP6 P3H3 CHPF ECE1 SRCAP STX5 PTPA GNA12 CSNK1D DNM2 RPL28 MARVELD1 RAB3IL1 POLR2A EVA1B ZNF787 CNTNAP1 PHRF1
MOGS TAOK2 SF1 FBRSL1 IRAK1 HDAC10 TEAD3 RXRB LIMK1 ELK1 ZBTB47 SH2B1 SH3GL1 AGPAT1 SIX5 GNB1 MRTFA SPEG TNS2 HSPG2 ARAP1 TAB1 SLC66A2 FLII LAMB2

Transcription factor: ZNF865 (zinc finger protein 865)
